D-lactate dehydrogenase (NAD+) activity
Canis lupus familiaris, Gene Ontology annotations

Catalysis of the reaction: (R)-lactate + NAD+ = H+ + NADH + pyruvate.

Identifier: GO:0008720
Parent terms: is a D-lactate dehydrogenase activity; is a (2R)-2-hydroxyacid dehydrogenase (NAD+) activity
Aspect: molecular function
Evidence codes: IBA biological aspect of ancestor; IEA electronic annotation

Genes annotated directly (1):
- LDHD (lactate dehydrogenase D): enables, IBA; IEA
